# Leukemia_San

Organism: Homo sapiens
Source: GeneSigDB
Tissue: Leukemia
Study organism: Human
Platform: affy_U133A
Source paper: PMID 18537972, TableS41

TableS4 Total analysis of genes differently expressed between CD34+ cells of CML patients before and after 24 hours 

Genes (653):
AC004381.6, AC009093.1, AC010531.1, AC011357.1, AC011385.1, AC012652.1, AC104066.1, AC124303.3, ACACB, ACOX1, ACTL7B, ACTN2, ADA2, ADAM28, ADAM30, ADCYAP1R1, ADGRA2, ADGRE5, ADGRL2, ADH6, ADRA1D, AGAP2, AGTR2, AGXT, AKAP4,
AKR1C2, AL136531.1, ALDH8A1, ANKEF1, AP003068.6, AP2A2, AP3B1, APOBEC3A, APOL6, APRT, AQP2, ARHGAP11A, ARID4B, ARIH2, ARL6IP4, ASAH1, ASH2L, ASMT, ASPH, ASPM, ATF7IP, ATP2A1, ATP2C2, ATP5MC3, ATP5PO,
ATXN7L1, B9D2, BACH2, BCKDK, BCL7A, BFAR, BGN, BICC1, BICD1, BMAL2, BORCS6, BPNT2, BRD2, BRDT, BRINP1, BSN, C9, CABP1, CACYBP, CAMK2G, CAND1, CARD9, CARTPT, CBX5, CCDC28B,
CCDC40, CCDC70, CCL21, CD177, CDC27, CDC42, CDC6, CDH17, CDH9, CDK16, CDX4, CEND1, CEP162, CFLAR, CFTR, CHAF1A, CHCHD3, CHRM4, CIITA, CISH, CIZ1, CLBA1, CLCA4, CLCN3, CLCN7,
CLEC3B, CNGB1, CNTN6, COA7, COG5, COL11A2, COL13A1, COL17A1, CORO2B, COX5A, COX7B, CPA4, CPNE6, CRABP2, CRISPLD2, CRX, CSNK1A1, CTBP2, CTC-428G20.3, CXCL11, CXCL5, CYB561, CYP11B2, CYP2A13, CYP2E1,
CYP3A5, CYP46A1, DCAF8, DDR2, DDX39A, DEDD, DHRS2, DHX57, DHX9, DLAT, DLG1, DLX6, DMP1, DMPK, DNAAF11, DNAJA1, DOCK9, DSCAM, DTNA, DUSP21, DYRK3, DZIP1, DZIP3, EBAG9, EDC3,
EFNA1, EFNA5, EGF, EGR4, ELK3, ELK4, ELOB, ENAH, ENGASE, ENSA, ENTPD3, ERCC6, ERCC6L, ERGIC2, ESF1, ESRRG, EXOC5, EXOSC1, EXOSC7, EYA4, F12, F2, FAIM, FAM149A, FASTK,
FBXW4, FCN3, FGF20, FKBP1A, FLOT1, FLRT1, FLT1, FN1, FOXA2, FOXC2, FTCD, FXYD5, FXYD7, GAN, GDAP2, GGA3, GIT1, GLDC, GLO1, GLP1R, GNLY, GNRHR, GOLGB1, GPATCH8, GPS1,
GRAMD1B, GTPBP4, GYS2, H3C1, H4C5, H6PD, HDAC6, HIBCH, HLA-DQB1, HLA-E, HMGCL, HMGCS1, HNRNPC, HNRNPDL, HOOK1, HOXA5, HOXB5, HP1BP3, HRC, HRG, HS2ST1, HSD17B6, HSPE1, HTRA2, HUWE1,
ICAM5, ICMT, IFT25, IGFBP5, IGLC2, IGLJ3, IGLV3-25, IKBKG, IKZF1, IL11, IL12A, IL1A, IL21, ILF3, ING1, INPPL1, INVS, IPO7, IQCE, IRGQ, IRS4, ISCA1, ITFG2, ITGAE, ITSN1,
ITSN2, JAK3, JAM2, Jose-Eneriz08_730genes, KAT5, KATNBL1, KBTBD4, KCNJ13, KCNJ14, KCNMA1, KCNQ4, KDM4B, KDM4C, KDM6B, KIAA1614, KIF18A, KIF3B, KIR2DS4, KLHL1, KLHL18, KLHL27, KLHL5, KMT2D, KNG1, KPNA1,
KPNB1, KRT32, KRT6A, L3MBTL1, LAT, LCAT, LETM1, LMAN1L, LMNB1, LPAL2, LRCH1, LRP4, LRRC47, LSM12, LSM14A, LSR, LYPD1, LYRM9, LYVE1, LZTS1, MACF1, MACROH2A2, MAGIX, MAK, MAPK8IP3,
MAPRE3, MAPT, MATR3, MBD2, MCAM, MCF2L-AS1, MCUB, MEAK7, MED1, MELK, METTL22, MEX3C, MGAT2, MIA3, MIEF1, MINK1, MIOS, MIR548N, MMP20, MMP24, MOG, MRPL13, MRPL17, MRPL20, MRPL34,
MRPS15, MRPS28, MS4A6A, MST1, MTAP, MTCL2, MTHFD2, MTMR2, MTPAP, MUC3A, MXRA7, MYB, MYCLP1, MYCT1, MYH14, MYL11, MYL3, MYT1, N4BP2L1, NACA4P, NAT8, NBPF20, NCAPH, NCBP1, NCKAP1L,
NCR3, NDUFAF3, NDUFAF5, NEFL, NET1, NFIB, NKIRAS2, NNT, NOL7, NOL8, NOP16, NOS3, NPC1L1, NPY5R, NR3C1, NRSN2, NT5DC3, NTRK2, NUDT18, NUPR1, NYNRIN, OAZ1, OGN, OPA3, OR2H2,
ORC2, OTOF, OVOL1, P2RX1, P2RX2, PAK2, PAK5, PAK6, PAM, PAPPA, PBXIP1, PCDHA9, PCLO, PCSK5, PCSK7, PDCD5, PDK1, PDK4, PDLIM3, PDLIM4, PDSS1, PFDN4, PHC2, PHF20, PID1,
PIGO, PIGZ, PIK3R1, PIN1, PIP5K1C, PLCH1, PLEKHA8, PML, PNLIP, PNLIPRP1, POF1B, POLD2, PPP1R9A, PPP2R1B, PPP5C, PRIM2, PRKD3, PRMT2, PRPSAP1, PRRC1, PRSS8, PRYP4, PSCA, PSG3, PSMC3,
PSMD14, PSMD3, PSMD5, PTH, PTOV1, PTPRJ, PVR, RAB14, RAB6B, RABEP1, RACGAP1, RAG2, RAI1, RANBP17, RARA, RASAL1, RASSF1, RBM22, RELA, RFC1, RFC2, RFPL3S, RGS11, RGS13, RGS5,
RIC8A, RMND5A, RMND5B, RNF41, RNF44, RP1-181J22.1, RP11-183E9.3, RP11-217B7.2, RP11-263K19.6, RP11-523D22.1, RP11-560G2.2, RP4-673D20.1, RP4-775C13.1, RPA1, RPL27, RRP7A, RS1, RSF1, RSPH6A, RTL8A, RWDD1, RXRB, S100A10, S100A3, S100A4,
SAA3P, SAFB, SATB1, SCAND1, SEC14L1, SEC14L6, SEL1L, SEMA4F, SEMA6A, SENP6, SERPINB9, SET, SETD2, SETD3, SFTPA2, SFTPC, SGCB, SGSM2, SH2D3A, SH3PXD2A, SHFL, SHOX2, SIPA1L3, SKIL, SKP1,
SKP2, SLAMF1, SLBP, SLC18A1, SLC19A1, SLC1A5, SLC20A2, SLC22A2, SLC24A1, SLC25A44, SLC27A2, SLC27A3, SLC35E1, SLC35H1, SLC5A7, SLC6A1, SLC6A2, SLC6A20, SLC7A2, SLCO1A2, SLIRP, SLN, SMC1A, SMC3, SMPD1,
SMR3B, SNAP29, SND1, SNRPA1, SNRPD3, SNX3, SOCS1, SOHLH2, SOS2, SOSTDC1, SOX18, SPAG1, SPAG11B, SPAG6, SPDL1, SPOCK3, SPRED2, SPTBN5, SPTLC3, SPTSSA, SRCAP, SRD5A1, SRF, SRRM1, SRSF10,
SSBP1, SSTR1, SSTR2, ST3GAL6, STAG1, STAG3L4, STIP1, STK38, STX5, SUB1, SUCLG1, SUMO2, SUMO3, SUMO4, SUPT20H, SUPT3H, SYDE1, SYNE3, SYNGR1, SYT12, TACR1, TAF6L, TAF9, TARDBP, TATDN2,
TBC1D5, TBC1D9B, TBXAS1, TCAP, TEX12, TEX261, TFF3, THEMIS2, THOC5, TIMM23, TLX1, TM9SF4, TMEM120B, TMEM204, TMEM59L, TMX4, TNFAIP1, TNP2, TNPO3, TOX3, TP63, TPI1, TPP1, TPT1, TRA2A,
TRA2B, TRAFD1, TRIM23, TRIM66, TRIM9, TRPC4AP, TRPV4, TSBP1, TSC2, TSFM, TSPAN31, TSPOAP1, TTPAL, TUBG2, TUG1, TXK, U2AF2, UBE3A, UBXN7, UCP1, UGT1A1, UGT2A1, UGT8, UIMC1, UNC13A,
USH1C, VBP1, VPS50, WASL, WDR1, WHR1B, WIPF2, WIZ, WNT10B, XCR1, XXBAC-BPG246D15.9, YOD1, ZBTB38, ZCCHC10, ZFP2, ZIC3, ZKSCAN4, ZNF124, ZNF236, ZNF281, ZNF335, ZNF423, ZNF44, ZNF473, ZNF506,
ZNF711, ZNRF4, ZSCAN9
